prostaglandin-E synthase activity
Drosophila melanogaster, Gene Ontology annotations

Catalysis of the reaction: prostaglandin H(2) = prostaglandin E(2).

Identifier: GO:0050220
Parent terms: is a intramolecular oxidoreductase activity
Aspect: molecular function
Evidence codes: IBA biological aspect of ancestor; IDA direct assay; IEA electronic annotation; ISS sequence or structural similarity

Genes annotated directly (5):
- CG33178 (uncharacterized protein): enables, ISS
- Su(P) (Suppressor of ref(2)P sterility): enables, IEA; ISS; IBA
- Mgstl (Microsomal glutathione S-transferase-like): enables, ISS PMID:38283991
- CG33177 (uncharacterized protein): enables, ISS
- p23 (p23): enables, IDA PMID:40344083; IEA; ISS
